microRNA set: peptidyl-cysteine methylation (GO:0018125)
Species: Mus musculus
Database: miEAA, GO Annotations indirect mature

microRNAs (5):
mmu-miR-24-3p, mmu-miR-324-3p, mmu-miR-362-5p, mmu-miR-743a-3p, mmu-miR-743b-3p
